Organism: Homo sapiens
Source: ChEA3 tissue library, prostate
Content: genes co-expressed with the factor in samples of this tissue

Co-expressed genes (300):
ZNF174, ZNF57, ZKSCAN2, PRPF18, IQCH, OBI1, RP11-611O2.3, CSNK1G1, ZNF267, ARK2N, USP30, HSPA14, FLVCR2, RP11-27I1.4, MRPS31, MRPL46, EFL1, ZNF256, MDP1, C16orf46, ALG10, MRPS31P4, PALB2, ZNF137P, KLRA1P,
OR5BK1P, ADAM21, SMG1P6, SYNJ2BP-COX16, LL22NC03-80A10.6, BBOF1, NPIPA8, TP53TG3D, ZNF550, SLC30A5, ADAM20P1, RP11-231C14.6, RAMAC, RP11-50E11.2, RPS4XP16, CCDC196, SNAPC5, SMURF2P1, TPTE2P5, MED4, RPS9P1, RP11-111F5.5, ZNF845, RPL23AP64, FAM91A3P,
FAM91A1, FAM86FP, LA16C-306E5.2, RP3-461F17.3, RP11-204M4.2, VMA12, RP11-632K20.2, PRDM4, KDM8, MOSMO, MIPEPP3, RCL1, RP11-702H23.2, PTCHD3P1, SMG1P2, ZC3H10, RPL23AP11, RP11-98L12.2, UCHL3, SCAMP1, SUGT1P3, FAM90A1, STAM, OVCA2, ADAM20,
ACKR5, RPL13P6, RP11-214K3.25, NDUFV2P1, CR848007.2, PAIP2, HNRNPA1P62, TIRAP, ENDOU, DCP1A, RP11-73B2.6, UBE2Q2P16, SMIM10L2B, ZFP90, FRG2KP, EAF1, AKTIP, RP11-69H7.2, RP11-453E17.3, OR5BT1P, REP15, MYO1H, BMS1P7, RP11-795F19.5, KRT18P7,
OR51K1P, CCDC150P1, USP3, YTHDF3, SLC25A51, AP000304.12, RPL23AP2, RP11-885B4.2, CRADD, FBP2, RP11-340E6.1, RP11-104G3.2, SERGEF, NBEAP3, ATG101, ACOT6, PUDP, C14orf180, PTP4A1P6, PPP1R2, TEX21P, TTC5, PARG, RP11-77K12.5, LRRC37A15P,
RP11-727A23.1, ESRRAP2, TAS2R12P, NARS2, CTD-2547E10.6, AC244489.1, RP11-74M13.5, RP11-266K4.1, RP11-741G21.1, IDI2, CWC15, SPDYE12, FAM86KP, ZNF211, SULT1A2, UBE2Q2P6, CHST4, KRT8P50, RP11-508N22.9, SVIL2P, GS1-114I9.3, TCP10L, NRN1L, RP11-756A22.7, RP11-81A22.5,
RP11-55J15.2, RP11-182J1.14, DCUN1D2, TXNL4B, GOLGA8M, SMIM2, BMS1P21, RP1-152L7.5, ACSM5P1, ANKRD18CP, OR8T1P, KRT18P60, RP11-403F21.4, C21orf91, ABCC6P1, AC093724.2, ZNF140, UBE2Q2P11, AP002884.2, RP11-686G8.1, ZCCHC18, WASHC2FP, CSPG4P13, NME2P1, ZNF705EP,
BEND3P1, RP11-123K3.4, HNRNPA1P7, AC004381.8, LINC00674, BMS1P3, CTD-2313N18.7, CTD-2649C14.1, UGT2A3, IMPA1P1, RP11-193F5.4, EMG1, ZNF705A, RP11-382B18.5, RP4-614O4.11, RP11-106M3.2, RP11-157L3.6, ADGRG3, GTF2IP14, AC010642.2, RP11-407P15.1, PIK3R6, BPIFB9P, LDHAL6B, HNRNPCP2,
RP11-146B14.1, RP11-262H14.11, FAM187B2P, KRT8P47, NTF3, PKD1L3, RP11-403P17.5, TMEM260, OR6E1P, ZCCHC12, RP13-210D15.4, CTD-2574D22.6, BCRP7, RRN3, RP11-1281K21.2, RP1-228P16.7, TZMP1, PTMAP4, RP11-727A23.8, CTD-2666L21.1, RRN3P2, CTC-459F4.6, RP11-536C10.12, RFPL1, TUBBP5,
LA16C-60G3.6, NINJ2, REG3A, PFN1P3, AC025263.3, RP11-342A23.1, XX-FW81066F1.2, NR2E3, RP11-141C7.5, RP11-369J21.13, TEX12, TDH, RP11-23J9.6, RP5-937E21.8, RP11-506K19.1, CELF6, ULK4P2, RP11-697N18.3, TMEM265, DEFB109B, CSH1, BMS1, ZBTB45P1, ANKRD62P1, PPP1R2P1,
CDRT15P1, GLUD1P6, PYY2, CCDC33, CTB-161M19.2, CLDN34, LAP3, AC007228.8, PARP4P3, DUXAP8, AC090774.2, ALPI, OR5BA1P, CYP2G1P, RP11-15B24.3, RP11-343C2.7, CSH2, RHOXF1P1, PCBP2, AC093063.2, HDX, AC073135.8, CICP6, FAM86HP, EEF1DP7,
KRTAP5-2, SPTLC1P1, ZNF410, RP11-536C10.20, RPL23AP74, RP11-586K12.13, RP11-212P7.1, RP11-303G3.6, SIGLEC22P, MRPL35P3, ACTG1P10, TPTE2P3, RP11-236F9.2, RP11-404P21.9, RP11-215A19.2, ANKFN1, DEFB109D, RP1-172N19.1, ULK4P1, PGA5, ATE1OSP, DEFB131A, TCAF2P1, RP11-844P9.2, ZNF518A

Transcription factor: ZSCAN32 (zinc finger and SCAN domain containing 32)
